ZFP90 (ZFP90 zinc finger protein)
Homo sapiens, ChEA3 tissue library, pancreas

Content: genes co-expressed with the factor in samples of this tissue

Co-expressed genes (300):
UBXN7, ZMYM4, ATF7IP, DCAF6, DOCK11, TXNDC16, ULK2, XPO7, UHRF2, LRRC8D, PSIP1, IGF2BP3, ERCC6, USP32, SERPINB9, CEP170, CNOT1, TRIP12, SLC39A10, CCDC117, ZNF217, DPYD, AGO4, TAF1, HAUS6,
RP11-641D5.1, APAF1, L3MBTL3, RP11-603B24.1, RAP2B, ANKRD50, ARNT, EIF2S3, CUBN, FAM117B, PARG, ZNF45, RBL2, EPHA4, DLG1, MBTD1, ADARB1, ERI1, ZFP1, PAPOLG, DCP2, STX6, RBAK, PHLDB2, CLEC2B,
LTA4H, SIKE1, PHKB, PDHX, TENT2, PGAP1, NUDT21, MTCYBP21, LIPA, CDK19, COLEC10, DRC11, DENND5B, AC084219.2, ANKRD34B, ADGRG6, ERMP1, ZFYVE16, CADM2, PPP2R5C, STYX, KRT1, SMCHD1, RTTN, RAB27B,
ZNF182, GID4, NAP1L1, ADAM17, AKAP10, AC096949.1, GABPA, VWA8, DNER, PTX3, STK17A, F2R, PTPN12, SH3TC2, RPL26, RP11-474G23.1, AGO1, BMP2K, ASXL2, RPS6KC1, PYGL, NFU1P2, USP10, RP11-761N21.2, SRGAP2D,
KDM3B, RPL36A, DNAJC16, PRKX, CLNS1A, RP2, ALDH5A1, RABEP1, TASOR, PIKFYVE, JADE3, GOLGA8S, RAB8B, ABCA10, OSBPL8, OSR1, PARP11, MYSM1, YPEL4, EPS15, SNTB2, ADAM10, ZNF449, ZNF300, ALDH7A1,
ZNF260, STRN, RP11-849F2.7, BLOC1S5, WRN, CTPS2, SRGN, HEATR6, RP11-339B21.8, USP28, ZNF14, SNX6, RFX5, LTN1, LMBR1, HIP1, PKD1L1, PMS1, RIC1, RASA2, HTR6, STAU2, FBXO11, SMARCC1, EPB41,
PRKD3, CEP192, NIN, NFATC3, OGFRL1, CSNK1G3, HYCC1, FMNL2, RABGAP1, INTS2, MAK16, ZNF84, TMEM131L, PIGCP1, IL17RD, WARS1, RPS23, HSDL2, CCDC68, GNRHR2P1, MEX3C, SEMA3D, ME2, AC018641.7, RAP2A,
RSPO4, LRP6, PLEKHA8, MRPL30, PHF6, MTND5P1, SAXO6, MSANTD3-TMEFF1, RECQL, TUBB4A, THRAP3, SLC38A2, OBI1, RP11-717K11.2, NMT2, RC3H2, ERBIN, VIPAS39, HTR7P1, AC013264.1, DCUN1D1, TANGO6, ZMYM1, H2BC7, TPP2,
WNK1, TAS2R31, H4C6, CEPT1, BCL2, PPP1R21, YPEL1, MAPK14, ZNF852, CCDC77, H2AP, GEMIN5, RHOT1, TBC1D31, NBPF7P, RPL6, LANCL1, WASHC2C, ZNF184, RP11-294L11.1, IPO8, SENP7, TAF5, AGGF1, MATK,
CILK1, RP11-123M21.2, ADD2, SLC2A3P1, OMA1, ATG4C, MTND6P21, RP11-216L13.17, PRKCQ, TASOR2, STK26, S1PR5, RP11-331H2.4, IVNS1ABP, MED1, MAP2K4, MINDY3, UGT1A12P, H3C11, EXOC6B, ZNF613, ZNF510, SEMA3C, MORC3, ZNF740,
AKR1C6P, BRWD3, STK4, TBCEL, ZNF227, NUCKS1, AMER1, OSBPL9, FZD4, TERF2, CLDN11, CSTF3, FAM78A, RP11-96J15.1, TET1, WNT8B, UBE2Q2, UTRN, SMURF2, PTPRA, CASP1, NLK, SPTLC1P1, DESI2, UBR2,
GTF2E1, GAPVD1, NUP160, CREB1, TTC33, FCHSD2, WDR44, RPS15AP12, PDE10A, H1-3, RAPGEF6, NUP133, SGK1, RP11-458D21.5, ZNF594, PSPC1P1, CDYL, R3HDM1, H2AC8, SEMA3A, H2AC17, AK4P3, CAPZA1, LIG3, CRNKL1
